Kinase: LATS1 (large tumor suppressor kinase 1)
Organism: Homo sapiens
Source: KEA3, The Kinase Library library
Content: substrates predicted from peptide-array kinase motifs

Predicted substrates (797):
HNRNPUL2, KCTD12, ZFHX3, ARPP21, POLR2A, CCND2, PBDC1, SCAF11, ZNF316, SRRM1, STAG3, ARHGAP5, RGS19, BAHD1, FYB1, LAD1, NSRP1, ZNF787, RNF208, SIK2, MYBL2, CHGA, UBE2O, RNFT2, CHAF1A,
ZNF771, PLEKHF1, NEO1, PLEKHO2, TCF20, SLX4, ZC3H14, CDC42BPG, PRPF40A, ALKBH5, RMDN3, FLII, PPFIBP1, YARS1, INTS1, GRK7, PCGF6, VIRMA, CLK4, ARHGEF12, ESPN, RICTOR, DACH1, PNPO, MAP1A,
BRIP1, CLDN5, PRPF38B, FMNL1, PBXIP1, SFPQ, RETREG1, CHD6, ZNF580, AVL9, DNAJC21, EHBP1L1, SLF2, RNF217, SIPA1L1, MPLKIP, SIX2, CHAMP1, PRR36, KIAA1671, H4C9, WDR75, SCRIB, MAP4K2, PPP1R13L,
KMT2D, CD7, PITPNM1, PIEZO1, POU5F1, KLC4, ZC3H13, CAMSAP1, IFI6, TGFB1I1, RECQL4, ZBTB48, TP53, RRN3, STK3, BRD4, AHNAK, SZT2, GPATCH8, NFKBIL1, SPP2, IRF2BP2, CASP7, ZNF318, RARA,
APBA1, TAL1, SLC4A4, CNOT12, TACC2, MLXIPL, SH3RF3, ZNF460, PEX10, MLPH, CCDC80, SMCHD1, ATR, RAB3IP, RTKN, RBM23, NAB2, CRY1, BAZ2A, TEX2, ZMYND8, NUCLEOLIN, RAI14, ARHGEF2, CECR2,
PHF8, SYNPO, SYTL4, CTCF, TJP3, DLG5, ZNF322, AKT1S1, SNAI1, SORBS2, EPB41L4A, TRAPPC12, PPP1R3E, PABPC1L2A, FILIP1, STRN4, CHEK2, UBAC1, ARHGAP29, BMP2K, ARHGAP39, HSD17B11, LATS2, CBX3, UVSSA,
DES, SPN, PRCC, DDX10, CEP131, CUX1, CDK13, CDK11A, SRSF8, IRS2, NIPBL, LTB4R2, ATF7IP, PPP1R15A, STMN1, SHROOM3, SMC5, PLEKHM1, OGFOD1, SATB2, PENK, FTSJ3, AP1AR, ATP1A2, DVL2,
CDK11B, CDC25B, ZNF805, ZC3H12A, DHX34, SGK3, MAP4K1, ATP10B, RPP30, ELK3, MYH7, MAP3K9, NBN, CNKSR1, RCSD1, LUC7L3, MAP7D1, PLEKHM3, DUOX1, NYAP2, REPS2, TRIP12, PCLO, PAK3, FRMD3,
HCRTR1, IFT54, HTT, ANAPC1, ULK1, PIM1, XXYLT1, H4C3, RBM5, NUMBL, PRPF19, FAAP100, PHF3, EIF4B, ICAM3, PALLD, ADGRL1, CKAP5, ZNF704, NHERF1, AREL1, TBC1D2, MVD, MIDEAS, SLC16A2,
ZDHHC5, FBXO42, PRR11, CBS, CTF1, CDYL2, FRMPD4, RPRD2, PABPC1, ILK, PPHLN1, SATB1, RLF, PAGR1, RIOK3, CISD2, KDM6A, HIRIP3, RACK1, TPSAB1, SPIRE1, ADCYAP1R1, OTUD4, PPP2R5C, NSD1,
MECP2, IRAG2, DYNC1I1, WASHC2A, LMOD1, ATG9A, OTOP3, ARCN1, NKD1, CCNF, CD6, UBN2, XPC, EVA1B, BDP1, DEK, TRAF7, RBMX2, AMOTL1, FLNC, DROSHA, RB1, TBC1D4, LPP, IFNAR2,
EPC1, ZNF264, GPATCH2, H4C4, ZEB2, SLC43A1, LARP4B, FIP1L1, CASKIN2, MTMR7, STRA6, SAMD4B, MYO3A, LTBP1, NSMF, RTL1, KDM5A, BEGAIN, LYST, FOXP2, SART1, GAS2L1, PPP6R3, CENPO, MEF2D,
GTF3C4, ZMYM2, SRSF2, MED13, ATG4D, ALPK3, NKTR, GLUL, ARHGEF17, H4C1, UIMC1, TNRC18, ESF1, MTRES1, NCOR1, KRCC1, HIVEP3, MAGI3, STARD13, MYBPC1, CCR7, USP20, DMWD, WWTR1, WAC,
PHLDB2, PPP1R26, RRAD, DHX38, TMX4, ACIN1, MAPT, TBC1D15, WNK1, H4C12, HK2, ZNF202, PDS5A, MSL1, SLA2, DCLRE1A, MYO18B, KCTD3, ING5, RECQL5, THEMIS2, AKAP12, AP3D1, MTOR, CWF19L2,
NCOA6, CIT, NCOR2, CPSF7, FURIN, PPIP5K2, SACK1G, PLCL1, PPP2R1A, IRS4, EHBP1, PYGO2, FRMD4B, WDHD1, DVL1, KANK3, SPINDOC, ARHGAP44, BLVRA, RNF180, TNRC6B, NUMB, RBM10, SIX1, GNA13,
TBC1D30, STAG1, SPECC1, SMG5, CTDP1, SCEL, CAMKK1, SLC22A4, SERPINF1, H4C2, SNTB2, R3HDM1, LMBRD2, VPS54, SCN1A, TMEM237, HSH2D, RAB3IL1, BUD13, ZFR, AHNAK2, TRPC6, DENND4A, INPP5D, HECW2,
ZNF281, DVL3, SRCIN1, KMT2A, LIPE, LAT2, MYOF, IGFBP1, BLM, HRC, GRM5, ZNF587, VCPIP1, AEBP2, TNFAIP3, LCP2, ARHGEF7, GIT2, ZC3H18, CLMN, MSL2, DTX3L, TPX2, PABPC3, MCF2L,
CEP170B, ARHGEF6, DGUOK, BOD1L1, BRAF, ADD2, H4C6, PIP5K1A, HERC1, RPL24, NCOA1, RTN4, SERPINB1, STK38, RBM15B, TTC39A, IRX2, LATS1, TMPO, BRCA1, POLR1A, ARID3A, NOP56, ZNF845, MTMR1,
AQP5, ZCCHC2, MPHOSPH8, GSDMD, ATF7-NPFF, USP6NL, IWS1, SAMD4A, RARG, SRC, ZFC3H1, BIVM, H4C5, EEIG1, TSSC4, KIF1A, PINX1, RAB11FIP5, ARHGEF5, RIMS2, CRTC1, ERI1, CSNK1G1, PLXNB1, STMN2,
DENND2C, ZEB1, KCNJ11, GOLGA3, CDC25A, MYH11, EGFR, PI4KB, HPS4, ZNF296, NR1D1, RNF168, SUFU, H4C8, LAP3, NES, CAP2, UQCRH, OBSCN, PRAG1, MYO5A, ASIC1, MADD, CD163L1, EPB41L1,
WIPF1, ZNF219, PIK3R4, AFDN, SH3RF1, VPS9D1, CLK1, MFAP1, LONP1, POLR3C, EIF4ENIF1, TRPM7, H4C14, MAP3K4, IKZF1, CTTN, BICD2, CSPP1, THSD1, ZNF362, DSN1, SH2D3A, SLC27A2, SYTL2, ANKS1A,
EXOC3L2, DNAJB14, PEX1, LRATD2, DRD4, WASHC2C, PDS5B, KDM3A, DLC1, GRWD1, PDGFRB, FBXO41, VANGL1, SNRK, SETD5, HNRNPL, MYO1F, H4C15, SHC3, ESR1, PPP1R18, CTNND1, MRPS18B, IKZF3, NFX1,
MICAL3, ZBTB41, H4C13, CTIF, SRSF6, PHF24, SAP30, CDKL5, ATF7, RBAK, MAST1, EGLN1, ZNF668, COL16A1, CCDC88C, SIAH1, SMIM13, CENPC, TPSB2, DACT3, EPS8, RAB11FIP3, SLAIN2, PSIP1, TOP2A,
MKI67, MAP1S, IRS1, VAMP8, TSG101, OSBP, PXN, PLK1, CHGB, GLI1, PRKAG3, BNIP3L, GOLGA5, CEP350, TSC22D2, NFATC1, PAK4, FKBP15, GPRIN1, RERE, RPL13A, THOC5, SUN2, RNPS1, RREB1,
FHIP1B, REPS1, HID1, RPL13, MIEF1, PTDSS1, FAM53A, NFATC3, ARPP19, IQGAP2, SLC2A4, PABPC1L2B, PLCD1, SLC9A4, SPAST, MAST3, PLEKHM2, POLR1F, SRRM2, BRD2, LARP1, STYXL2, PRKAR1A, ABI2, FGD6,
SMCR8, TJP2, DIXDC1, CHD2, HECTD1, CORO2A, ADRB1, PUM1, TTN, BAG6, LMNA, PDZD8, CSTF3, RANBP3, ANP32A, SHROOM1, CAMK4, HDAC4, ARHGEF11, DDX3X, TRIM56, MAP2K7, RET, LMO7, PI4KA,
BTBD7, PIANP, LRP4, ERC1, CDCA3, RPL15, CREBZF, AURKC, AFF4, FERMT3, GNAS, CABIN1, ARHGAP32, CDK12, GAPDH, ARID5A, RFX5, KIF1C, ZSCAN5B, SERPINB9, SEC61A1, MTMR3, NOVA2, GAS7, AURKB,
KLF2, RBM17, ARHGEF18, SNIP1, TTC4, FUS, SYNM, MACF1, GTF3C6, DISP2, EEPD1, MEN1, RASD2, NAB1, PTPN14, BCORL1, ATOSB, ZNF691, SEPTIN6, SAP30L, DSP, RAB40C, TNNI3, KDM3B, GCH1,
MYOM3, MTF1, ZNF408, STC2, KIFC1, OSBPL3, BIRC6, ADAM9, NCBP1, WDR7, TBX2, SYTL1, MUC5AC, STRN, SLC12A6, MED12, ZNF622, KAT6A, BABAM1, NDN, HEXIM1, ARHGEF28, DNAJB2, CACNA1S, CASC3,
EPRS1, NUDC, IDH2, MYBBP1A, FRMD4A, ADCY6, RBM12B, MPRIP, PHC3, CCNT1, KIF1B, SETD1A, RALGAPB, CHD3, TRPM8, PDE1B, HR, LRRC41, SP1, KMT2B, KATNIP, CHORDC1, RELCH, PAXBP1, LIMCH1,
BAZ1B, ESR2, LRCH4, CTR9, MAP2, BPTF, ZZEF1, PCDH1, UVRAG, MATR3, NKD2, ZRANB1, PHLDB1, SPTBN1, CORO7, STK38L, MLH1, NELFA, TTC28, PABPC4, ZNF148, CEP68, MAGEA1, IRF2BPL, FANCA,
DENND2B, STK4, CARMIL1, SCYL1, PODXL, CMYA5, FTO, H4C11, AMOTL2, KIF20B, KLHDC7B, ANK2, YAP1, NOB1, GTF3C1, MAST4, PKP1, PELP1, EIF3A, CYBA, CEP43, TNKS
